Organism: Mus musculus
Source: miEAA, GO Annotations indirect mature

microRNAs (3):
mmu-miR-136-5p, mmu-miR-124-3p, mmu-miR-541-5p

microRNA set: Ku70:Ku80 complex (GO:0043564)
